Organism: Homo sapiens
Source: Harmonizome dataset Kinase Library Serine Threonine Kinome Atlas
Set type: kinase
Association: substrate-kinase associations from high-thorughput phosphoproteomics data
Measurement: protein phosphorylation by PSPA

Genes (100):
USP13 TIAM1 FRMD8 CASP9 NCF1 RAB18 TNNI3 ADRB2 TOR4A TERF2IP FMNL2 RIPOR2 LMO7 DAPP1 SENP2 TRA2A TRA2B RGL1 MYD88 CAD SHTN1 RAF1 RPL13A ARHGAP30 FMNL3
ARAP3 PBRM1 LTF PELI1 FSAF1 RPS6 LIN9 PDE4A PDE4B PDE4C PDE4D HID1 ARHGAP19 CHEK1 NFE2L2 PLEKHG3 SRSF2 PIGB GUCA1B ACOT7 PPP2R5D PLEKHA6 PIK3AP1 CFTR SLC8B1
RAD9A CHERP RASGRP2 ATAD2 PRM2 PRKD1 PRKD2 PRKD3 STK11 SPIRE1 RARG CERK PHF3 BMPER PTPN12 VPS13C SLA RAPGEF6 RAPGEF2 TRIM3 RGS2 AGAP2 SRSF10 PPHLN1 RGS18
SCAF11 GPR174 EPSTI1 HOXB4 RASIP1 BRPF1 ATP1A1 RASSF1 SBF1 GPRIN3 TUSC2 PPP1R12A CDC27 MSANTD4 NFATC2IP SF1 BLVRA IRF2BP2 IRF2BPL PIN1 KCNH2 SYTL2 UBR5 HMGB1 KIF23

Gene list: SNRK
SNF related kinase. SNRK is a member of the sucrose nonfermenting (SNF)-related kinase family of serine/threonine kinases (Kertesz et al., 2002 [PubMed 12234663]).[supplied by OMIM, Apr 2009] (NCBI Entrez Gene Database, 54861)
